Organism: Homo sapiens
Source: Harmonizome dataset HMDB Metabolites of Enzymes
Set type: metabolite
Association: protein-metabolite associations by manual literature curation
Measurement: association by literature curation

Genes (34):
- APOA5 (apolipoprotein A5)
- CES1 (carboxylesterase 1)
- MGLL (monoglyceride lipase)
- MOGAT2 (monoacylglycerol O-acyltransferase 2)
- LPL (lipoprotein lipase)
- PLB1 (phospholipase B1)
- APOA4 (apolipoprotein A4)
- CPT1B (carnitine palmitoyltransferase 1B)
- MOGAT1 (monoacylglycerol O-acyltransferase 1)
- APOC3 (apolipoprotein C3)
- PNPLA4 (patatin like domain 4, phospholipase and triacylglycerol lipase)
- DGAT1 (diacylglycerol O-acyltransferase 1)
- MOGAT3 (monoacylglycerol O-acyltransferase 3)
- LIPE (lipase E, hormone sensitive type)
- PNLIPRP2 (pancreatic lipase related protein 2 (gene/pseudogene))
- PNLIP (pancreatic lipase)
- APOB (apolipoprotein B)
- CEL (carboxyl ester lipase)
- APOA1 (apolipoprotein A1)
- PNLIPRP1 (pancreatic lipase related protein 1)
- LIPF (lipase F, gastric type)
- DGAT2 (diacylglycerol O-acyltransferase 2)
- CPT2 (carnitine palmitoyltransferase 2)
- CD36 (CD36 molecule (CD36 blood group))
- CETP (cholesteryl ester transfer protein)
- P4HB (prolyl 4-hydroxylase subunit beta)
- APOE (apolipoprotein E)
- CPT1A (carnitine palmitoyltransferase 1A)
- LIPA (lipase A, lysosomal acid type)
- LIPC (lipase C, hepatic type)
- SLC27A1 (solute carrier family 27 member 1)
- LIPG (lipase G, endothelial type)
- PNPLA3 (patatin like domain 3, 1-acylglycerol-3-phosphate O-acyltransferase)
- MTTP (microsomal triglyceride transfer protein)

Gene set: TG(20:2n6/20:3(5Z,8Z,11Z)/22:6(4Z,7Z,10Z,13Z,16Z,19Z))
Link: http://www.hmdb.ca/metabolites/HMDB53431
